# cell development

Organism: Homo sapiens
Source: Gene Ontology annotations
Aspect: biological process
Further genes annotated only to more specific terms: 1670
Evidence codes: IBA biological aspect of ancestor; IEA electronic annotation; ISS sequence or structural similarity

The cellular developmental process in which a specific cell progresses from an immature to a mature state. Cell development start once cell commitment has taken place.

Genes annotated directly (3):
- SHH (sonic hedgehog signaling molecule): involved in, ISS; IEA
- YY1 (YY1 transcription factor): involved in, IBA; IEA
- CYB5R4 (cytochrome b5 reductase 4): involved in, ISS

Genes annotated directly: involved in, IEA (16):
NOTCH4, INHBA, BMP6, ITGB1, MET, CFH, FARP2, MEGF10, BMP5, SMC4, EZH2, MECP2, TREM2, LAMB4, SMC2, NCAPH

Genes annotated directly: involved in, IBA (11):
MKX, AXIN2, IRX4, IRX3, YY2, IRX5, IRX6, AXIN1, IRX1, ZFP42, IRX2

Identifier: GO:0048468
Parent terms: is a anatomical structure development; is a cellular developmental process; part of cell differentiation
Child terms with annotated genes: chondrocyte development (9); epithelial cell development (109); osteoblast development (7); corneocyte development (2); germ cell development (286); programmed cell death involved in cell development (2); mesenchymal cell development (5); glial cell development (86); hemopoiesis (488); eosinophil differentiation (4); cell maturation (112); developmental cell growth (75); myoblast development (3); neuron development (669); stem cell development (44); muscle cell development (130); cardiac cell development (58); chorionic trophoblast cell development (1); establishment of blood-brain barrier (7); pigment cell development (2); renal interstitial fibroblast development (2); mesangial cell development (4); bone cell development (4); establishment of blood-retinal barrier (1)
